MW Enzyme Metabolite Associations
Organism: Homo sapiens
Source: Harmonizome
Biomolecular interactions between metabolites and proteins curated from experimental studies

S-Adenosylmethioninamine: AMD1, SMS, SRM
  The S-adenosyl derivative of methioninamine. (Chemical Entities of Biological Interest Ontology, CHEBI_15625)
Propionyladenylate: ACSS1, ACSS2, ACSS3
21-Hydroxypregnenolone: CYP21A2, HSD3B1, HSD3B2
  A hydroxypregnenolone that has formula C21H32O3. (Chemical Entities of Biological Interest Ontology, CHEBI_28043)
Stearidonic acid: RAPSN
20-HETE: CYP2U1, CYP4F2, CYP4F3
  A HETE that consists of arachidonic acid bearing a hydroxy substituent at position 20. (Chemical Entities of Biological Interest Ontology, CHEBI_34306)
4,6-Dihydroxyquinoline: MAOA, MAOB
14-Demethyllanosterol: DHCR24, LBR, MSMO1, TM7SF2
Tetrahydrodeoxycorticosterone: AKR1C2, AKR1C3
Tetrahydrocorticosterone: AKR1C4, HSD11B1
  A 21-hydroxy steroid that has formula C21H34O4. (Chemical Entities of Biological Interest Ontology, CHEBI_9481)
2-Hydroxyglutaric acid: L2HGDH
3-Hydroxyvalproic acid: CYP2A6, CYP2A7
2-Hydroxyfelbamate: CYP2E1, CYP3A4
Galactitol: AKR1B1, AKR1B10
  An optically inactive hexitol having meso-configuration. (Chemical Entities of Biological Interest Ontology, CHEBI_16813)
Cysteic acid: CSAD, GAD1, GAD2, GOT1, GOT2
  An amino sulfonic acid that is the sulfonic acid analogue of cysteine. (Chemical Entities of Biological Interest Ontology, CHEBI_21260)
L-Arabitol: AKR1B1, AKR1B10
6-Hydroxymelatonin: CYP1A1, CYP1A2, CYP1B1
  A member of the class of tryptamines that is melatonin with a hydroxy group substituent at position 6. (Chemical Entities of Biological Interest Ontology, CHEBI_2198)
Glucoheptulose: KHK
Anserine: CARNS1, CNDP1
  A dipeptide comprising of beta-alanine and 3-methyl-L-histidine units. (Chemical Entities of Biological Interest Ontology, CHEBI_18323)
Demethylcitalopram: CYP2C19, CYP2D7, CYP3A4, MAOA, MAOB
Homogentisic acid: HGD, HPD
  A dihydroxyphenylacetic acid having the two hydroxy substituents at the 2- and 5-positions. (Chemical Entities of Biological Interest Ontology, CHEBI_44747)
4-Methylpentanal: CYP11A1
  An alpha-CH2-containing aldehyde that has formula C6H12O. (Chemical Entities of Biological Interest Ontology, CHEBI_17998)
Carnitine: BBOX1, CRAT
PGF2alpha: CBR1, CBR3, PRXL2B
3-Methoxytyramine: COMT, MAOA, MAOB
  A methoxybenzene that has formula C9H13NO2. (Chemical Entities of Biological Interest Ontology, CHEBI_1582)
Ciliatine: PCYT2
27-Hydroxycholesterol: CYP27A1, CYP7A1, CYP7B1
N-Acetylglutamic acid: NAGS
LTD4: GGT1, GGT5, GGT6, GGT7
Pregnanolone: AKR1C4
Lyxose: AKR1B1, AKR1B10
